Organism: Nakaseomyces glabratus CBS 138
Source: Candida Genome Database phenotype annotations

Genes whose perturbation gives this phenotype (1):
- DAP1 (Dap1p): null, haploid, classical genetics, growth defects on iron-deficient media containing 100 uM DFO or 25 uM BPS PMID:23496820

Further genes annotated to more specific terms (36):
RTF1, YGK3, SAC7, SNF5, THI3, SNF1, HIR3, RTG2, PEP12, SEF1, SPT3, MCM1, SIN3, PHO2, TMN2, FTR1, CYC8, ASK10, SSD1, SPT8, DIG1, YPK2, SRP40, EMI1, SNF7,
RPD3, RTG1, MIG1, AFT1, FET3, GAL83, RIM15, ZAP1, DID4, TNA1, PHO23

Phenotype: utilization of iron source: decreased
The ability to utilize the specified compound as a source of iron.
Child terms with annotated genes: utilization of iron source: decreased (iron trichloride) (36)
